human papillomavirus 58: curated Gene Ontology annotations
Source: UniProt-GOA
Evidence codes: ISS sequence or structural similarity

host cell cytoplasm (cellular component, GO:0030430)
- E4 (Protein E4): located in, ISS

host cell nucleus (cellular component, GO:0042025)
- E4: located in, ISS
- P0DKB2 (Protein E8^E2C): located in, ISS
